GO0030851 granulocyte differentiation
Homo sapiens, miEAA, miRWalk GO mature

microRNAs (21):
- hsa-let-7f-5p
- hsa-miR-103a-3p
- hsa-miR-106a-5p
- hsa-miR-124-3p
- hsa-miR-1260b
- hsa-miR-137-3p
- hsa-miR-155-5p
- hsa-miR-186-5p
- hsa-miR-19b-3p
- hsa-miR-223-3p
- hsa-miR-23b-3p
- hsa-miR-27a-3p
- hsa-miR-296-3p
- hsa-miR-335-5p
- hsa-miR-34a-5p
- hsa-miR-424-5p
- hsa-miR-484
- hsa-miR-500a-5p
- hsa-miR-569
- hsa-miR-590-3p
- hsa-miR-9-5p
